# Echovirus E31 VP4

Organism: Homo sapiens
Source: Enrichr library Virus-Host PPI P-HIPSTer 2020
Set type: human proteins that interact, or are predicted to interact, with a virus or viral protein
Resource: http://phipster.org/

Genes (15):
- ATM (ATM serine/threonine kinase)
- B2M (beta-2-microglobulin)
- CUL3 (cullin 3)
- EGFR (epidermal growth factor receptor)
- EIF2AK2 (eukaryotic translation initiation factor 2 alpha kinase 2)
- GRB2 (growth factor receptor bound protein 2)
- NMT1 (N-myristoyltransferase 1)
- SQSTM1 (sequestosome 1)
- SRC (SRC proto-oncogene, non-receptor tyrosine kinase)
- STAT1 (signal transducer and activator of transcription 1)
- STAT3 (signal transducer and activator of transcription 3)
- SUMO1 (small ubiquitin like modifier 1)
- SUMO2 (small ubiquitin like modifier 2)
- UBC (ubiquitin C)
- UBD (ubiquitin like modifier D)
